Mycetoma
Homo sapiens, Enrichr library DisGeNET

Set type: genes associated with a disease
Resource: https://www.disgenet.org

Genes (12):
- TRAF3IP2 (TRAF3 interacting protein 2)
- TIMP1 (TIMP metallopeptidase inhibitor 1)
- COMT (catechol-O-methyltransferase)
- TPT1 (tumor protein, translationally-controlled 1)
- CYP2B6 (cytochrome P450 family 2 subfamily B member 6)
- TEAD1 (TEA domain transcription factor 1)
- CHIT1 (chitinase 1)
- USP7 (ubiquitin specific peptidase 7)
- CCL5 (C-C motif chemokine ligand 5)
- MMP2 (matrix metallopeptidase 2)
- MMP9 (matrix metallopeptidase 9)
- IL10 (interleukin 10)
